autosomal dominant distal hereditary motor neuronopathy 14
Danio rerio, Alliance of Genome Resources disease annotations

An autosomal dominant distal hereditary motor neuronopathy that has material basis in heterozygous mutation in the DCTN1 gene on 2p13.1.

Identifier: DOID:0111202
Synonyms: DHMN7B; distal hereditary motor neuronopathy, Harding type VIIB; distal hereditary motor neuronopathy type 7B; distal hereditary motor neuronopathy, type VIIB; distal hereditary motor neuropathy, Harding type VIIB; distal hereditary motor neuropathy type VIIB
Parent terms: is a autosomal dominant distal hereditary motor neuronopathy
Evidence codes: IEA electronic annotation

Associated genes (2):
- dctn1a (dynactin subunit 1a): implicated via orthology, IEA based on DCTN1 (Hsa)
- dctn1b (dynactin subunit 1b): implicated via orthology, IEA based on DCTN1 (Hsa)
